Organism: Gallus gallus
Source: Gene Ontology annotations
Aspect: biological process
Evidence codes: IEA electronic annotation

Genes annotated directly: involved in, IEA (4):
CENPJ, NUP62CL, SASS6, STIL

Further genes annotated to more specific terms (2):
POC1B, VPS4B

GO term: positive regulation of centriole replication
Any process that activates or increases the frequency, rate or extent of centriole replication.
Identifier: GO:0046601
Synonyms: up regulation of centriole replication; up-regulation of centriole replication; upregulation of centriole replication
Parent terms: is a regulation of centriole replication; is a positive regulation of cytoskeleton organization; is a positive regulation of cell cycle process; is a positive regulation of organelle assembly
Regulates: positively regulates centriole replication
Child terms with annotated genes: positive regulation of centriole elongation (3)
